BNIP3
Homo sapiens, miEAA, miRTarBase mature

microRNAs (7):
hsa-miR-103a-3p hsa-miR-145-5p hsa-miR-210-3p hsa-miR-221-3p hsa-miR-27a-3p hsa-miR-27b-3p hsa-miR-34a-5p
